Organism: Sus scrofa
Source: Gene Ontology annotations
Aspect: biological process
Evidence codes: IEA electronic annotation

Genes annotated directly (2):
- FGF1: involved in, IEA
- FGF4: involved in, IEA

Further genes annotated to more specific terms (2):
FGF18, FGF16

GO term: regulation of endothelial cell chemotaxis to fibroblast growth factor
Any process that modulates the frequency, rate or extent of endothelial cell chemotaxis to fibroblast growth factor.
Identifier: GO:2000544
Parent terms: is a regulation of cell chemotaxis to fibroblast growth factor; is a regulation of endothelial cell chemotaxis
Regulates: regulates endothelial cell chemotaxis to fibroblast growth factor
Child terms with annotated genes: positive regulation of endothelial cell chemotaxis to fibroblast growth factor (2)
